Relations of Homo sapiens PMP22 in MSigDB transcription factor motif sets, through Pathway Commons

PMP22 has its expression controlled by AR; ESR1; FOXN1; JUN; MSX1; PAX2; PAX4; POU2F1; PTF1A; REPIN1; TCF12; TCF3; TFCP2; VDR; ZIC1.